Organism: Homo sapiens
Source: miEAA, HMDD precursor

microRNAs (12):
hsa-mir-155 hsa-mir-181c hsa-mir-106a hsa-mir-375 hsa-mir-143 hsa-mir-148a hsa-mir-151a hsa-mir-210 hsa-mir-28 hsa-mir-203a hsa-mir-370 hsa-mir-223

microRNA set: Helicobacter pylori Infection
